GO term: regulation of plasma membrane sterol distribution
Species: Candida parapsilosis CDC317
Database: Gene Ontology annotations
Description: Any process that modulates the proportions or spatial arrangement of sterols in the plasma membrane.
Identifier: GO:0097036
Parent terms: is a plasma membrane organization; is a regulation of membrane lipid distribution
Aspect: biological process
Evidence codes: IEA electronic annotation

Genes annotated directly (1):
- PRM1 (pheromone-regulated protein): acts upstream of or within, IEA
